GO term: negative regulation of cell volume
Species: Mus musculus
Database: Gene Ontology annotations
Description: Any process that decreases cell volume.
Identifier: GO:0045794
Parent terms: is a cell volume homeostasis
Aspect: biological process
Evidence codes: IEA electronic annotation; IMP mutant phenotype; ISO sequence orthology

Genes annotated directly (5):
- Ano6 (anoctamin 6): involved in, IMP (occurs in macrophage) PMID:25651887; IEA; ISO
- Kcnma1 (potassium large conductance calcium-activated channel, subfamily M, alpha member 1): acts upstream of or within, IMP (occurs in acinar cell; occurs in parotid gland) PMID:16873365 | involved in, ISO
- Kcnn4 (potassium intermediate/small conductance calcium-activated channel, subfamily N, member 4): involved in, ISO
- P2rx7 (purinergic receptor P2X, ligand-gated ion channel, 7): involved in, IMP (occurs in macrophage) PMID:25651887; IEA; ISO
- Shank3 (SH3 and multiple ankyrin repeat domains 3): involved in, IMP (occurs in neural cell; occurs in brain) PMID:21423165
